Gene list: Disorder of vein
Species: Homo sapiens
Database: Enrichr library DisGeNET
Set type: genes associated with a disease
Resource: https://www.disgenet.org

Genes (9):
BLOC1S2 COX8A F2 F5 FGF2 ICAM1 MTHFR PCNA VCAM1
